# SCJ1

Organism: Saccharomyces cerevisiae
Source: Enrichr library PPI Hub Proteins
Set type: proteins that physically interact with the named protein or belong to its complex
Resource: http://amp.pharm.mssm.edu/X2K

Genes (180):
ACC1, ACS2, ADD66, AFG1, APJ1, ARL1, ARO3, ARP4, ATF2, ATP1, BOS1, CAB3, CAP2, CAR2, CBC2, CCT3, CDC34, CDC42, CHD1, CKA1, CKA2, COQ6, COX6, CWC21, DBP7,
DCP1, DCS1, DDR48, DPH1, DPH2, DPH5, EAF3, EAF6, EAF7, ECM10, ECM16, EGD1, ERB1, ERP1, ERP2, ESA1, ESC8, EXG1, FAP1, GCD11, GDB1, GIN4, GIS1, GPP1, GSF2,
HCA4, HHF1, HHT1, HIF1, HOG1, HTA2, HTB2, HXK2, IRC8, JIP5, KAP104, KAR2, LHP1, LSM3, LSP1, MAP1, MCM6, MET16, MON2, MRF1, MTR3, MTR4, NAB2, NAB3, NAM9,
NAT1, NAT5, NDE1, NEW1, NIP7, NOC2, NOC3, NOP58, NOP7, NSG2, NSR1, NTO1, NUT1, PBP1, PHO2, PKR1, PMA1, POB3, PPH22, PRO3, PRP31, PRS4, PRT1, PUS1, PWP2,
PZF1, RAD16, RAD4, RCL1, RKM3, RNR1, RPB8, RPD3, RPL13A, RPL18A, RPL19A, RPL1A, RPL20A, RPL21A, RPL26B, RPL2A, RPL3, RPL4A, RPL6B, RPL8A, RPN1, RPN10, RPN2, RPN6, RPN7,
RPP0, RPS12, RPS14A, RPS15, RPS19B, RPS1A, RPS2, RPS3, RPS6A, RPT5, RSA3, RTG2, RTN1, RVB1, RVS161, RVS167, SAP185, SBP1, SEC28, SEC5, SEM1, SET2, SIN3, SLF1, SMP1,
SNU66, SPT21, SQS1, SRP1, SRP68, SSA1, SSA2, SSZ1, SWC3, SWC7, TAF2, TAH1, TEF1, TFA1, TIF35, TOS1, TSC11, TUB3, TYW1, UBA1, UBP2, UBP6, UBP8, URA7, UTP14,
UTP4, VAC14, WHI2, YNG2, YTM1
